Tcf12 (transcription factor 12) (part 5 of 5)
Mus musculus, TFLink, small- and large-scale evidence

Targets, continued:
Dusp6, Metap2, Atp6ap1, Mamld1, Onecut2, Asgr1, Cdc25b, P4ha3, Slf2, Naa30, Rassf6, Mtch2, Stkld1, Naxe, Echdc3, Mns1, Krt12, Nfkbid, Dlx5, Ttc23, Plvap, Oas1d, Cubn, Rpl36a, Atp5po,
Ufd1, Defb11, Grid2, Rbm3, Kat8, Nsun4, Nf1, Pdss1, Aldoc, Limk2, Dzank1, Ddit4l, Ext2, Tyrobp, Mapk1, Lmbr1, Jak2, Tbc1d12, Npc2, Fam20b, Afdn, Ppp2r3a, Arf1, Gp1bb, Parvg,
Mrpl55, Rmi2, Ift70a2, Nsmce2, Ric1, Cnih2, Snap47, Hhipl1, Nmbr, Snrpc, Msh5, Stpg2, Adarb1, Tlcd2, Resf1, Tnfrsf12a, Recql5, Ptges, Fbln2, Otud4, Zfp516, Pemt, Zfp952, Slc18a1, Pdcd6,
Akap8l, Arid4b, Fbxo17, Fam50a, Nipa2, Rpl39l, Caskin2, Pbx3, Zfp24, Tfpi, Inpp1, Hbegf, Smco2, Fdxr, Bmi1, Wfdc8, Il2ra, Mfap4, Or13c7, Plcb4, 1700102P08Rik, Nusap1, Zfp251, Pld2, Dctn3,
Haspin, Meox1, Gm17349, Rab3a, Dcaf15, Gm11110, Rp1, Sash3, Pth1r, Myh7, Flt3l, Npr3, Cdk10, Ep300, Smpdl3b, Mapre1, Tecr, Dync2li1, Dusp23, Pla2g6, Scin, Ttyh1, Anxa5, Arhgap25, Psip1,
Sema6a, Tcta, Lrfn3, Shtn1, Rtn1, Zbtb4, Etfb, B3gnt2, Zfp119a, Exosc8, Gm973, Krt8, Trav6-3, Thrb, Srsf9, Skic2, Pdia2, Csf2rb, Ddx39b, Tekt2, Alox8, Zfp652, Tube1, Ndufa12, Kat6b,
Stat3, Or4a79, Eml6, Pcbp1, Chst8, Inf2, Itpkc, Epha10, Mafg, Gm10945, Rbm24, Tnks, Dguok, Map4k5, Tmco6, Elovl1, Cox14, Gpam, Naa60, Tox3, Srsf10, Smim8, Cert1, Nr2e3, Rsbn1,
Foxred2, Lmo7, Phgdh, Rtcb, Map3k3, H2-DMb2, Rhoh, Pard6a, Hebp1, Garre1, Ccnd3, Pinx1, Rab11fip1, Eif2b4, Tspan33, Mcrip2, Fign, Fhip1b, Mre11a, Rfesd, Zmynd8, Slc16a5, Wdr72, Nectin3, Synj2,
Trpv3, Aplp2, Nebl, Adat1, Pxk, Cfap184, Nme2, Klra3, Sh3bp5l, Eif4h, Tmem255b, Abhd16a, Ppa1, Akip1, Fam98b, Irf6, Polr1has, Themis2, Pik3r1, Jmy, Micu2, Zdhhc2, Lamb1, Gnpnat1, Dhx57,
Otos, Cited1, Spic, 4921524L21Rik, Mrpl28, Dgkh, Bfsp2, Cdkl5, Il1rapl1, Ly9, Sec24a, Noct, Slc12a7, Stoml2, Rad1, Fer1l5, Sri, Flvcr2, Fra10ac1, Fndc3a, Cdk2, Pitrm1, Nme3, Prpf38a, Slc39a11,
Uba1, Tspan6, Abhd15, Phlpp1, Vmn1r199, Lama1, Cer1, Ldb2, Atp5pb, Camk2b, Adar, Rnf186, Adm, Jdp2, Nek4, Gm6658, Usp16, Fut4, Ndufb2, Camsap1, Klk13, Sack1d, Tnfaip2, Tmem43, Trf,
Ovca2, Yipf5, Slc9a7, Pds5a, Rpl21, Tph2, Kcnj2, Ero1b, Eif4g2, Fkbp9, Gm20661, Hoxb8, Teddm2, Epha4, Spry2, Tmem102, Chil5, Herpud2, Trmo, Tulp2, Cct8, Cenpw, B3galt6, Asb6, Atp13a1,
Gadd45b, Pcdh1, Fbxo16, Nckipsd, Pcgf6, Ammecr1l, Barhl1, Pnp, Nfe2l1, Lrrc20, Psmc3ip, Ca5b, Bap1, Ppp2r5e, Krt42, Cog1, Zfp449, Ghrl, Adcy7, Tmem41a, Apold1, Pot1b, Kdm5d, Rgs6, Rai14,
Ddx19a, Rpusd3, Slc25a51, Plekha3, Efcab6, Trak1, Ggh, Agpat1, Comt, Rab3c, Gm27029, Zmat4, Rxrb, Mettl4, Kcnj8, Ube2c, Cers6, Marveld1, Ccdc43, Zfp27, Celsr3, Bmx, Fam184a, Esrp1, Cacna1e,
Hmox1, Entpd1, Bad, Dab1, Rasd1, Hoxc13, Zfp346, Ppa2, Nup54, Foxc2, Fzd3, Arhgap12, Cdkl2, Pip4k2c, Pim3, Etl4, Zfp182, Prpf6, Gpsm3, Ulk4, Asb3, Gm20422, Zfp839, Slc6a3, Yy1,
Adh5, Anapc7, Mpc2, Nabp2, Zc3h14, Kcmf1, H2ax, Akap13, Ndufc2, Cish, Inhbe, Ss18l2, Ccdc184, Gk5, Echs1, Sh3tc1, Pilrb1, Wdr35, Arhgef6, Mpp3, Igsf9, Smim43, Gm4861, Styxl1, Ddx47,
Klhdc8b, Lhx5, Sde2, Nudt16, Fam120a, Traj13, Senp2, Trav5-1, Atp6v0a2, Ccnf, 1700064H15Rik, Rfc5, Fam163b, Ugdh, Zcchc10, Yars1, Vps26a, Kcnc4, Slc39a9, Trnau1ap, Cygb, Taldo1, Klf17, Ahcyl2, Ctxn2,
Dpm2, Arhgef12, Fdx2, Retreg3, Abcb1a, Znhit2, Krt222, Ddx19b, Sbds, Dok5, Rps6ka1, Nsmce3, Stimate, Nfasc, Zfp36, Vps13c, Zfp850, Aco1, H2-T23, Dctn6, Nudt9, Spmip8, Abhd14b, Tmem177, Pdia3,
Zbtb33, Gmfb, Cab39, Cox8c, Nrros, Ap3d1, Znrf2, Repin1, Kmt5c, Capn2, Prdx1, Arhgap23, Zfp128, Lifr, Mrpl46, Bckdha, Ppp2r5c, Spns2, Atp1b2, Stat5a, Slc35f6, Mat1a, Gm8247, Ubtd1, Ccdc88a,
H2bc3, Mark2, Faf2, Gmds, Dph1, Rock1, Rbms3, Kctd11, 4931429L15Rik, Pdxk, Stra6l, Taok1, Mycl, Polrmt, Sema7a, Fzd10, Prdm5, Tfr2, Tspan13, Cyp4f17, Gm10643, Bok, Bcan, Lrrn2, Mtap,
Edn1, Zmym2, Thoc2, Prdm12, Cars1, Cldn7, Rbis, Ankrd6, Efhb, Ntf3, Sdc1, Gatad2a, Thumpd1, Rspo2, Cnmd, Frmd4a, Lactb, Mycn, Tnni1, Ndufv3, Prss48, Exoc3, Ctnna3, Drc3, Mzt1,
Gid4, Aurka, Naaa, Lap3, Ackr4, Bloc1s2, Naa25, Tmem237, Cdh1, Obsl1, Klc4, Zfyve26, Bicd2, Fundc1, Ilkap, Nudcd1, Nup37, Gtf2h4, Entrep3, Tmem151a, Cyren, Snrpn, Apex1, Rcan1, Megf11,
Reep2, Wfdc10, Nap1l3, Olfml2b, Copb1, Plcg2, Trim66, Vcam1, Drd4, Wdpcp, 1700010I14Rik, Nasp, Trpm3, Zfc3h1, Sh3bgrl, Cep290, Plekhg1, Fhip2a, E030030I06Rik, Dscaml1, Ppm1k, Ank1, Prpf40b, Pip5k1c, Tmsb4x,
Igdcc4, Lrrc56, Tpt1, Mtr, Lrrc74b, Arhgef17, Evl, Zfp212, Kazald1, Adamtsl1, Plscr4, Pcsk9, Slc38a10, Lrp2, Myb, Cotl1, Stn1, Ptma, Elac1, Trim71, Rbm19, Kcnmb4, Cers3, Rundc1, Hdac4,
Cep170, Rnase6, Minpp1, Rbm6, Zmym5, Tmeff2, Chfr, Prdm10, Stk32c, Gas2l1, Med12l, Rap2c, Muc15, Ndufs2, Zfp872, Cacna1h, Prima1, C1qtnf12, Bex1, Micall2, Sigmar1, Gucy1b2, Tmem42, Rmc1, Cracd,
Gabrb2, Guk1, Nol9, Gtpbp4, Riok2, D8Ertd738e, Bub1b, Invs, Catip, Nploc4, Cd36, Aldh5a1, Vcpip1, Celf6, Lad1, Stk38l, Foxs1, Rsl1, Zbtb35, Gpx3, Noc4l, Zfp819, Pknox2, Efcab14, Enpp2,
Slc6a15, Tnnc2, Gja4, Pttg1ip, Taf6, Aoc1l3, Atf5, Plekho1, Tbpl1, Carns1, Stt3b, Zmat2, Rxfp3, Rilpl1, Zdhhc15, Usp45, Nme5, Stk40, Cacfd1, Myh14, Dctn5, Ptbp2, Abracl, Snip1, Atp6v1c1,
Mindy4, Pwwp2b, Mrap2, Syce1l, Oxa1l, Zfp61, Kif6, Aicda, Gfpt2, Afap1, Gdpd2, Arc, Retreg1, Rassf10, Cwc27, Ankib1, Klf5, Grik2, Pcdh12, Dnal1, Patl1, Cryba2, Rnf212, Lrrfip1, Tex10,
Papolb, Isyna1, Sertad1, Ttll10, Lst1, Tmem182, Jph1, Tlr1, Tbc1d15, Anxa8, Zfp760, P2rx5, Slc39a14, Nudt18, Gng3, Dio2, Man2c1, Mex3c, Nck1, Trim25, Tsc22d2, Ggact, Gdf6, 2310022A10Rik, Sntb2,
Atp8b2, Gpr162, Igfbp4, Cpeb3, Cbr4, Cdc7, Prickle3, Iqsec3, Rnf144b, Hmgcs1, Cnga3, Fam120b, Rps21, Kat6a, Wdr43, Orc3, Stk32a, Kcnt2, Bcl2l2, Gpr83, Meig1, Il18, Dapp1, Clk2, Ppil2,
Rcor3, Arl6ip4, Galnt6, Enpp5, Mki67, Slc38a1, Sgsm1, Amer3, Abo, Ensa, Shld1, Nefm, Slc6a16, Krt80, Trim68, Gm9776, Tpra1, Ino80d, Zfp473, Camta2, Spart, Acss1, Synpo2, Ephb1, Slc34a2,
Adora3, Gucy1a1, Krtap17-1, Stat6, Zfp975, Zfp395, Steap2, Ephx4, L3mbtl2, Tmem132b, Zscan21, Cd27, Sv2a, Hsf2bp, Pacrg, Vps28, Kcnip4, Rnf145, Acp3, Antxr1, Tom1l1, Erv3, Pcsk4, Pmvk, Lrrc17,
Abcc6, Derl1, Neto1, Itgb5, Hpcal1, Irak2, Pcbd2, Ro60, Capstert, Ifnar2, Galnt4, 2410002F23Rik, Gamt, Ca5a, Capn7, Cttnbp2, Grik4, Mgat5, Tceal1, Drc11, Kdm2b, Nr2c2ap, Prn, Mapk15, Sorcs2,
Sh3glb1, Ly6g6d, Galnt18, Vgll3, Syce1, Snx14, Nos1, Sar1a, Zwint, Slc66a3, Efcab9, Cxcr4, Rgcc, Hells, Maco1, Zfp629, Zdhhc6, Mef2d, Ranbp6, Tnfaip6, Fastk, Otc, Fgf5, Spice1, Timm44,
Coq9, Emx2, Nr2f6, Hint2, Ubxn4, Ak6, Fbxo15, Commd7, Ifit2, Itpr3, Tbata, Ahdc1, Glrx2, Mgat4e, Nufip1, Aatf, Tsc22d3, Cd164, Bbs10, Wdr46, Mpst, Tgm2, Mrpl11, Dcaf12, Rmdn1,
Cinp, Vps37a, Ptdss2, Slc60a2b, Tshz3, Ccnd1, Morc4, Dnmt1, Sh3kbp1, Gdap2, Gata2, Snx29, Pacsin3, Ube2d1, Cimap1c, Tnfrsf23, Drc8, Lin37, Dnaaf4, Mcrs1, Pygb, Zfp687, Adamtsl2, Nuak1, Dhx36,
S1pr3, Myh4, Lca5l, Pcdhgb4, Cyp17a1, Syt7, Nrde2, Ropn1l, Cerkl, Mideas, Dph2, Larp7, Tubb6, Scaf8, Zfp932, Zmym1, Hjv, Kansl2, Usp21, Pierce2, Kcna4, Tor3a, Mrpl53, Cenpe, Nt5e,
Cyth2, Kcnj11, Dmac2l, Exo5, Slc19a3, Iglj3p, Tada2b, Adgrf5, Dynll1, Rraga, Pik3r4, Cabp1, Zc3h15, Ptpa, Ppp2r5d, Gm11175, Gyg1, Dnase1l1, Syne2, Fnip1, Cdadc1, Calb2, Fbxl6, Ankle2, Edil3,
Hoxa7, Flrt1, Dnajc9, Elapor1, Klhl35, Zfp667, Mark1, Tent2, Mks1, Hmg20a, Cldn5, Efcab3, Mis18bp1, Cldn11, Yju2, Pkm, Ankrd16, Shc2, Lrp5, Tepsin, Txndc17, Nrn1, Wdr4, Als2, Slc2a6,
Yae1d1, Nfe2l2, Psmd2, Fkbp14, Ccdc71l, Coq3, Fyb2, Dynlt4, Ccdc74a, Hck, Plrg1, Slc24a2, Ap2b1, Ccdc81, Rtf1, Med31, Cfap210, Col1a2, Lrp1b, Tmem68, Zfp39, Spata17, Efna3, Limk1, Klhl34,
Sgk3, Ndufc1, Psmd13, Mkln1, Elob, Lamb3, 1810010H24Rik, Nanos1, Mx1, Pacsin1, Tnnc1, Gm2974, Srgap2, Elapor2, Sdf2l1, Bcl2l13, Ranbp2, Nfkbil1, Rnf144a, Pgm3, Tbcc, Heg1, Zfpm1, Ctsa, Gm2237,
Ptk2b, Sf3b6, Cep162, Pde4d, Smoc1, Dennd2c, Mob3a, Ids, Lrp10, Tcf19, Il1b, Pmm1, Eif4a2, Usp25, Ran, F3, Rps16, H2-M5, Tec, Trib3, Syne3, Spidr, Unc80, Btbd19, Rusc2,
Cox6a1, Spcs1, E2f3, Amz2, Sez6, Smim1, Rxra, Chmp3, Leo1, Rfng, Zfp871, Zhx1, Syn2, Ephb6, Tph1, Shox2, Gpx4, Osbpl11, Rbm47, Pgam1, Ccrl2, Mtf2, Rad17, Sptssa, Nop10,
Supv3l1, Trabd2b, Acd, Faim, Arrdc2, Gm20479, Apip, Jchain, 1700028J19Rik, Sec31b, Spmip7, Vcpkmt, Tbc1d4, Mapk11, Selenoh, Tmem131, Fam151b, Iqsec2, Zfp800, Prrc2b, Ripply1, Neurog3, Col24a1, Slc35f1, Baiap3,
Crym, Rgs7, Cyp4f16, Muc1, Zfp148, Nfx1, Usp43, Arhgef9, Slc52a2, Nipsnap3a, Fbxo4, Tjp3, Mrpl4, Unc5d, Nfkb1, Wnt4, Des, Grem2, Itih5, Asns, Fam199x, Lman1, Crtac1, Marchf4, Rpl28,
Trav13-5, Tmem14c, Srcap, Sctr, Lmo1, Hook2, Mysm1, Lrrc7, Galnt2, Tulp3, Nxt2, Atp6v0b, Extl1, Yjefn3, Gfod1, Bin2, Aste1, Septin6, Nrip3, Fbxl14, Tubg2, Tns2, Hmbox1, Tex22, Mvb12b,
Tm4sf5, Col27a1, Lgals1, Bcas1, Saxo2, Pdia4, Mettl24, Kcnc2, Med7, Dapk2, Traj32, Usp10, Atg7, Hipk3, Stap1, Cand2, Ilf3, Bmp8a, Wdr44, Zfp467, Polr1h, Hpcal4, Scube1, Scn5a, Sptan1,
Nxpe4, Thsd7a, Pcif1, Galntl5, Cdca5, Kremen2, Ppcs, Adamts17, Srsf7, Sowahb, Pycr2, Smyd1, Rnf13, Crebl2, Atp7a, Bhlhe22, Fbxo42, Cntnap1, Casp2, Ero1a, Pla2g7, Scp2, Zfp638, Glg1, Msh6,
Casc3, Depdc7, Msrb1, Zfp12, Mrpl44, Dnm1, Lrig3, Oaz1, Ndst3, Zbtb7a, Cr2, Pkn3, Chd5, Ythdf1, Brms1, Cxcl2, Cul4a, Gucy2f, Camkk2, Dstn, Sh3rf3, Mex3a, Vkorc1l1, Ccdc77, Mdh1b,
Tmem223, Sgce, Sfmbt2, Ascc2, Pdlim3, Gtf2f2, BC049762, Cfap20dc, Cpsf4l, Npr1, Nup214, Xylt2, Mrpl50, Snrpb, Hid1, Ttc21a, Cped1, Slc15a5, B4galt1, Mettl2, Coch, Hprt1, Or8u8, Cilp2, Uqcrc1,
Upf2, Zpr1, Iglon5, Dgkz, Cybb, Tmprss13, Tnfrsf1a, Gphr, Rnaseh2c, Iqcg, Pigl, Tedc1, Rbfox2, Prr13, Rab2a, Hoxb3, Ssbp2, Dhrs4, Wdr86, Tpd52l2, Tmed4, Mtf1, Commd8, Map2k2, Ndufb8,
Krit1, Cenpc1, Nipal3, Gdpd3, Ahrr, Creld1, Vwf, Isoc2b, Knl1, CK137956, Hlf, Rnf150, Rps20, Zfp146, Fgd1, Tbc1d9b, Map3k11, Wscd1, Arf6, Txndc5, Nkap, Prss53, Rbms2, Gjb5, Axl,
Tppp, Phgr1, Trim10, Cic, Spr, Fnta, Hirip3, Pdxp, Ppm1e, Gon4l, Fndc11, Angpt1, Ocln, G430095P16Rik, Nup107, Serpine2, Samd3, Gpr141, Lgals2, Hadh, Mknk1, Mettl17, Wwox, Impdh1, Fbxo8,
Prorsd1, Pcbp2, Sox6, Ap1g2, Lama2, Hhatl, Spi1, Scimp, Ppp2r2a, Bsg, Ikzf2, Dao, Dnajc1, Afmid, Dgcr6, C1ql3, Adipor1, 2310033P09Rik, Gemin7, Xpnpep1, Ccdc24, Cfl2, Yipf6, Nbea, Dlgap3,
Arhgap35, Tmem170, Sptb, Trappc3l, Jpt2, Parpbp, Ttc12, Hs6st2, Cpt1a, B4galnt3, Naxd, Pus7l, Ndufb11, Scn8a, Tada1, Sstr3, Cpap, Tm4sf1, Ccdc134, Cntnap5a, Prkar2b, Lsm8, Tmem240, Spata1, Elfn1,
Tmem126a, Rsph6a, Terf2ip, Chst15, Ajuba, Unc5a, Ptprr, Krt18, Mipol1, Timm10, Tsen15, Nup42, Siglech, Mthfd2, Ptpn22, 2610318N02Rik, Hspa14, Ecsit, Idh3b, Adprm, Zfp1007, Tcf25, Nup205, Sycp1, Exosc3,
Igkc, Taf5l, Pde1b, Zfp647, Recql, 8030474K03Rik, E2f5, Gtf2h3, Hipk4, Tnf, Guca1a, Rin3, Zfp709, Socs2, Dpysl3, Tab1, Hgs, Btla, Gm20458, Bahd1, Adgb, Kmo, Sppl2c, Btg1, Tbc1d9,
Trim26, Slc31a1, Slc44a3, Slit2, Ephb4, Uros, Stard3nl, Zfp771, Armh3, Dmrt3, Myo5a, Slfn14, Qrfprl, Cacng3, Zswim4, Ncapg, Melk, Add3, Irgm1, Upb1, Rpl10, Ube2d3, Mixl1, Esco1, Ak1,
Gldc, Acoxl, Pdlim1, Smim17, Txndc15, Gria4, Lpin1, Ireb2, Creb3l3, Fbxo9, Cpsf1, Vegfc, Pkdrej, Clps, Brdt, Mrps10, Bicd1, Lsr, Prodh, Ripply3, Smim24, Tspan8, Brk1, Slc25a4, Oxld1,
Eogt, Nkapd1, Ifnar1, Sdk2, Il21r, Rpl18, Zc3h12d, Cstf2t, Arl13b, Tifab, Upk3a, Napb, Rangrf, Hpse, Fam171a2, Icmt, 4930404H24Rik, Iscu, Slc25a20, Gng10, Nkain2, Mfsd6, Iglv3, Or10aa1, Nxnl2,
Acsf2, Cdpf1, Ncaph, Smim33, Ago2, 2310057M21Rik, Mtmr12, Zfat, Zfp768, Suclg1, Ttc9b, Kif11, 2610008E11Rik, Gm2381, Amdhd1, Kcnb2, Adamts18, Ttbk1, Dnase2a, Cep164, Traf3ip2, Sptlc1, Rtf2, Zfp62, Tmem101,
Ccdc163, Rec8, Cd59a, Gpr156, Slc35g1, Tmem70, 2900026A02Rik, Irag1, Cwf19l2, Gm42688, Gpr152, Edar, Hpca, Eps8l1, Eif2s3x, Birc6, Zzz3, Syt1, Tm6sf2, Ptpn14, Klhl18, Asf1a, Tmem229a, Mb, Srgap3,
Smim40, Fezf2, Epha2, Cdhr1, Rln3, Chn2, Rab38, Atp5f1b, S1pr2, Tro, S100a1, Map4k2, Dpp6, Kifbp, Cep20, Brf1, Bmp6, Adig, Lrrc47, Gapvd1, Cux2, Pdcl, Dlgap2, Adgrb3, Acot7,
Fbxo25, Sbsn, Dctn1, Sltm, Hacl1, Cln5, Mok, Kmt5a, Ackr3, Exoc6b, Ctsl, Nos1ap, Angptl4, Atp13a3, Hopx, Cmpk2, Castor1, Uri1, Tpm1, Pofut2, Zfp821, Trir, Twnk, Tmem200c, Tst,
Stc2, Gsdme, Rtn4rl1, Mad2l1bp, Lck, Grin2a, Pde4c, Nlgn1, Itgb2l, Ccdc159, Glrx5, Mogat2, Mospd1, Itm2a, Fbxl20, Lpcat3, Vipas39, Zfp747, Rabl3, Zbtb39, Ctxn1, Lgals4, Nemp1, Pskh1, Hykk,
Gm28308, Ulk2, Ppp1r18, Rac2, Asic5, Sardh, Tex16, Gtpbp8, Gm13889, Dnah5, H2-Eb1, Zfand1, Tmem245, Ten1, Atic, Poll, Spata20, Prss41, Rtel1, Anxa2, Amigo3, Exosc4, Igkv10-96, Mcu, Tex11,
Gp1ba, Garin2, Tekt5, Nr4a3, Ninj1, Apobec3, Ccnk, Slc7a6, Fbp2, Kiss1r, Cdk6, Osbpl1a, Sanbr, Tm9sf3, Gm21983, Tcf7, Krt20, Pea15a, A230072I06Rik, Heca, Plekhh3, Pex6, Sephs2, Dnajc5, Il9r,
Fam133b, Cpt1b, Fggy, Baz2a, Plekhb2, Plpp1, Ost4, Tmem33, Mmp11, Asl, Sv2b, Nrep, Slc22a14, Cdc37, Kmt2b, Foxh1, Dcxr, Mov10, Lrrc3c, Ptchd1, Tmem119, Khdrbs2, Klhdc2, Cep57l1, Cyp2w1,
Zfand6, Pmepa1, Zfp593, Kbtbd4, Pex26, Ints8, Pex13, Lix1l, Rpl10l, Tafa1, Kcnab3, Zhx3, Slc16a3, Cdipt, Mettl23, Ppih, Parvb, Barhl2, Rabl2, Man2a2, Pik3cd, Carf, D030025P21Rik, Agbl4, S100a6,
Bmf, Rps6kb1, Nip7, Slc30a4, Ift88, Tbck, Prdm1, Ugt1a6a, Tmem219, Trp53i11, Ednra, Csnk1g2, Oxr1, Dock11, Tnfrsf13b, Defb29, Dcp1a, Cd3g, Ccnb1, Pax8, Hnrnpa2b1, Itgb6, Cst3, Alx1, Zfp972,
Fosb, Spag16, Tll1, Copz2, Casp3, Gm42674, F8, Orc1, Dmrt1, Khdrbs1, Slbp, Prkd2, Gfm2, Mttp, Ptpn21, Atg2b, Hs3st5, Btbd2, Fgf14, Spg11, Chst14, Ms4a10, Uqcc1, Tc2n, Clec4g,
Bccip, Ncln, Parl, Cep120, Saal1, Pgpep1, Copa, Sesn1, Dlc1, Adam23, Rnf11, Rasl10b, Gpalpp1, Alpk1, Trim67, Arhgap27, Atp5mg, Atp5me, Fstl4, Vps13a, Zfp26, Tor2a, Popdc1, Phtf1, Gpr149,
Bag2, Tmed8, Cstad, Zfp696, Guf1, Mrpl19, Fars2, Ift54, Epb41l4b, Cyp20a1, Ihh, Josd1, Fbxl16, Cxcr3, Sgf29, Rfx2, Shq1, Rad51d, Rbm43, Galr3, Pmch, Isl2, Pigyl, 6330409D20Rik, Duxf4,
Sys1, Aff4, Serpinb5, Ints1, Zfp110, Gdf7, Trp53rkb, Sh2b1, Psmd3, Mtmr9, Syngap1, Trappc4, Homer1, Atat1, Art1, Hypk, Degs2, Pigw, Lsm10, Smad4, Ndfip1, Gata6, Atcay, Atp5mj, Zfp827,
Pelp1, Ddost, Gsdma3, Slc11a2, Optn, Zfp273, Carhsp1, Zic3, Cebpd, Cpne7, Nck2, Tmed7, Il6, Agbl5, Cenpt, Mtcp1, Bcl2a1b, Vdac1, Ogn, Sult4a1, Col5a3, Nenf, Cldn3, Tut4, Trpv5,
LTO1, Fahd1, Krt13, Dux, Slc4a1, Elf4, Morc2b, Zfyve9, Wdr6, Mfap1b, Mnt, Rpap2, Lypd6b, Ehbp1, Irx6, Foxn3, Polr2e, Shoc1, Lat2, Pten, Evi2a, Mtg2, Mettl26, Fam161a, Rxfp2,
Api5, Cox7a1, Phospho1, Mrpl16, Commd4, Pkd2, Dgkq, Prdm4, Or2l5, Hoxc5, Nans, Slc24a3, Madd, Cybrd1, Pigv, Brd1, Tnfrsf14, Il16, Fut8, Gcnt2, Lyplal1, Uhmk1, Lemd3, Prmt2, Insrr,
Shd, Gdnf, Entrep1, Ptms, Tal1, Clspn, Nfrkb, Gpc5, Pdcd5, Rab29, Tiam1, Sit1, Tmod3, Atg16l2, Rcc1, Krt81, Prss36, Peli2, Jcad, Senp3, Acvr2a, Bola1, Speer1f, Gimap9, Nod2,
Veph1, Lrrc39, Frmpd1, Kcnb1, Zfp961, Slc6a19, Coq7, Perm1, Gpr85, Btbd6, Zscan26, Usp35, Ahcyl1, Clic1, Rmnd1, Gm11992, Gsk3b, Mgam, Tceal7, Nefh, Snx33, Pax1, Stradb, Noa1, Tmt1a,
Cdk20, Rnf222, Rpp38, Rnf10, Wdr77, Hook1, Stag2, Bag6, Wdr93, Snapc3, Lhfpl5, Rnpep, Hcn2, Lins1, Tfdp1, Cep44, Rpl30, Selenov, Cysltr1, Plekhb1, Rsl1d1, Egflam, Klf13, Vps37d, Pbdc1,
Slc5a3, Cimap2, Mybl2, Slk, Fam162b, Ctnnbl1, R3hcc1, Trip6, Angel2, Chek1, Mospd3, Ddx51, Lrrc8b, Zmynd12, Nhlrc1, Blvra, Dnmt3b, Lypd6, Nap1l5, Kcnj6, Nxph3, Jade1, Rita1, Rnf111, Nhsl2,
Lman2l, Chtop, Tmem208, Thbd, Jag1, Faap20, Nupr1, Ascc1, Zfp974, Pnpla2, Manf, Pura, Amotl2, Rusf1, Arf4, Rffl, Acsm1, Nox4, Snapc5, Pts, Umodl1, Pold4, Atp6v1e1, Gins3, Fam167a,
Washc5, Paqr9, Eif5b, Sec61bl, Tmem248, Serinc1, Oas3, Ckap2l, Psmg3, Ccnl2, Flna, Tut1, Tktl1, Stx2, Pias2, Anapc11, Rad52, Zfp219, Dnajc3, Tes, Pmp22, Ano6, Ssc5d, Rnf41, Upf3a,
Fhl1, Tmem147, Naa40, Nol4l, Pabpn1l, Septin1, Fbxo33, Crtc1, Rb1cc1, Rps7, Sdr42e1, Creb3l2, Lcor, Kif18a, Pcdh15, Apbb2, Oasl2, Gfer, Relt, Lmtk2, Eya2, Mllt3, Mx2, Gpc4, Erap1,
Arid1a, Prune2, Hadha, Pnpo, Igf2bp1, Ryk, Apoa5, Septin8, Ifitm3, Lin54, Sun1, Gm10644, Plekhg2, Lrba, Ptcd1, Lrrc46, Gpr107, Atp8b3, Mllt6, Timp4, Ube2o, Pla2g12a, Zfp60, Cat, AF067061,
Ascc3, Gm26938, Hoxb2, Rsph10b, Ndufa1, Gm9925, Gabpb2, Grhl2, Mars1, Gdap1l1, Optc, Klhdc8a, Heatr1, Arap3, Nmb, Atxn3, Cyrib, Atp2a3, Pbld2, Tmem220, Rab22a, Hpn, Tpk1, Cimip5, Il20rb,
Msl1, Tbce, Snai3, S100a16, Ccdc92, Cryba4, Atp2c2, Sirt4, Prune1, Foxl3, Il15ra, Ska1, Ldhc, Negr1, Lta4h, Diras2, Hsd11b1, Mpg, Tbrg4, Chek2, Igkv14-126, Acaa1a, Cyth1, Foxp1, Ikbip,
Chka, Stra8, Afg3l2, Angptl2, Fhl3, Muc3a, Cntn6, Col16a1, Ccdc8, Klhdc3, Neil1, Hspa4l, Med12, Lrfn5, Nrip1, Gulo, Tmem128, Rnf4, Itgb4, Slc17a7, Erlec1, Thap1, Tmem270, Gnas, Tmem106b,
Pcdhb11, Txnip, Ficd, Alyref2, Tm6sf1, Igkj2, Mettl18, Trmt1, Ctso, Mtrf1, Uxs1, Habp4, Dmp1, Gprin1, Fam98a, Birc3, Txnl4a, Macf1, Fcgr1, Smn1, Drd1, Ski, Smim26, Ece1, Nptx1,
Pde12, Ubb, Slc35b2, Ccdc121, Txnrd3, Naa38, Sidt1, Prph, Isg15, Rft1, Igtp, Eef1b2, Gemin4, Zfp180, Ca14, Stk11, Arid3a, Tox, Wdr89, BC024978, Map1lc3b, Gtf2i, Sigirr, Hspa1l, Ptgs1,
Setd3, Wdr26, Vldlr, Ccnq, Kitl, Thap2, Dexi, Gaa, Parp4, Zmiz2, Zfp229, Surf1, Atp10b, Orai1, Atp5mc2, Slc27a2, Kcnt1, Fgf3, Tgds, Igfbp6, Tff2, Prkaca, Kif19a, Rprd1b, Ccnd2,
Xkr7, Pabpc5, Drg2, Amph, Morc2a, Acbd6, Sf3a3, Erbb3, A430033K04Rik, Lgr5, Xpc, Txn1, Elp4, Qrich2, Id3, Raet1e, Dctn4, Safb, Mapre3, Pfdn2, Ttll6, Lbhd2, Ankrd10, Irf3, Hoxd8,
Ranbp3l, Sox5, Wfdc21, Commd10, Gramd2b, Myl3, Mrps18b, Gls, Dnajc28, Prdm11, Prob1, Trim23, Garin5a, Gm5475, Pyroxd1, Zfp747l1, Rc3h2, Stip1, Dok3, Slc25a32, Shroom2, Celf1, Arrdc5, Sh2b2, Tsku,
Plekha2, Emc3, Cul7, Batf2, Snupn, Emilin3, Nelfa, Cd68, Akap9, Kmt2e, Zar1, Cep72, Aknad1, Spire2, Herc2, Bzw1, Hes3, Tdrd6, Gpd2, Gxylt2, Zfp661, Rps3, Gm17324, B3gnt8, Shroom1,
Fhl4, Toe1, Rars1, Lkaaear1, Cfap97, Clp1, Bmpr2, Becn1, Mpc1, Taf4, Plxdc1, Hspb8, Myo9b, Bop1, Lrch1, Ankrd33b, Prnp, Rasl11b, Rnd1, Rgl2, Pgpep1l, Mprip, Enc1, Nckap5, Stx1a,
Foxd4, Tars3, Fez2, Aspscr1, Zmat3, Tomm20, Eif1a, Fastkd5, Pan2, Hydin, Ipo13, Fen1, Tmem161a, Ssb, Dnmt3l, Ctsc, Bnip1, Plaat5, Adam19, Nufip2, Dcun1d1, Cdc40, Sh3rf2, 5730596B20Rik, Epb42,
Slmap, Cnppd1, Smim10l2a, Nrg4, Crot, Tmem214, Dipk1b, Kif5b, Mrps18a, Bcl2a1a, Cgnl1, Tshr, Relch, Fzd5, Anln, Stx16, Cstdc2, Manbal, Sarm1, Tkt, Cox5a, Zdhhc17, Atp6v1b2, Smarcad1, Cdcp2,
Tg, Ca13, Cers1, Mbd6, Det1, Cers5, Acan, Alox12e, Armc10, Dll1, Galnt12, Acyp1, Tspan15, Mob4, Raver1, Casp14, Ezh2, H1f0, Spats2, Zmynd11, Gpatch11, Skap2, Cltb, Hoxb9, Tssk3,
Ajm1, Adam33, Mfsd1, Wbp1, Rab5a, Zfp655, Lmtk3, Sox30, Cln3, Birc2, Ercc1, Actn1, Rad21, Zfp706, Ncam1, Rad54l, Met, Hp, Foxo3, Sike1, Qtman, Itga7, Snrpe, Tsc22d1, Slc25a45,
Tbrg1, Ndufv1, Gimap8, Rspo4, Nr1h2, Ube3c, Tent5d, Scamp4, Mapk6, Zfp472, Fbxo28, Itgb2, Aldh1a3, Arhgef40, Hmgcr, Nudt2, Nit2, Zfp385c, St8sia3, Depdc1a, Mtmr4, Snx21, Odad2, Siglecl2, Abhd17c,
Dner, Phc3, Rapgef3, Tmem176a, Dcdc2a, Ticam1, Tob2, Tlr4, Mms19, Kif13a, Gas2l3, Slc12a9, Bend4, Pdzrn3, Sdsl, Rest, Uck1, Eci2, Ina, Tcea2, Eomes, Mei1, Ubl7, Gm20509, Trappc1,
Vmac, Foxi1, Psmd10, Haus3, Tnpo2, Emilin2, Chmp1b2, Liat1, Swsap1, Heatr3, Upk1a, Ddx49, Myef2, Vps26b, Calcr, Ube2t, Grk2, Frg1, Lrrn4cl, Macir, Vax1, Cfap410, Ppp1r3b, Ldlr, Zwilch,
Itprid2, Nsdhl, Mrpl20, Smc3, Psmb6, Lgals7, Gm28044, Zscan2, Fchsd1, Gabrb3, Gdpgp1, Cnih4, Gm20390, Cstf1, Zfp40, Cyb5b, Phyhip, Nepn, Tmem170b, Klhl6, Nkx6-3, Mipep, Dusp2, Stk26, Zfp456,
Cstb, Pabpc4, Ipmk, Rnf138, Cdk8, Ifitm10, Snurf, Psmb7, Bfar, Ganab, Timcc, Sh2d1b1, Atxn1, Tril, Rbfa, Ctnnd1, Zgpat, Dlg1, Kcnk9, Acox3, Ago3, Psma1, Ddx21, Mmd2, Spry4,
Fstl5, Ywhag, Phf13, Spmap2l, Sox8, Col1a1, Sphk1, Atg9a, Irx4, Rwdd4a, Slc25a17, Nat9, Srcin1, Cldn6, Myc, Iffo2, Fam89b, Sec14l3, Dcun1d4, Sertad3, A930033H14Rik, Zcchc17, Srsf4, Tmem168, Lingo1,
Nono, Fam3d, Abtb3, Nedd8, Drc1, Phactr3, Slc25a13, Prrt3, Hsf5, Prss8, Ncor2, Zfp36l1, Prmt7, Slc22a20, Gas1, Tmem150b, Lhfpl2, Srpk1, Mtfr1l, App, Chrdl2, Lox, Fam117a, Actr8, Has3,
Alg10, Cops8, Samtor, Zbtb47, Zhx2, Sufu, Ccng2, Slc27a1, Edrf1, Ing2, Fam110c, Galk2, Aasdh, Ampd3, Irs4, Gsto1, Tanc1, Slc7a7, Fau, Plekhs1, Pkd2l2, Yy2, Ngef, Pdcl3, Zbtb49,
Errfi1, Itgb1bp2, Ccdc47, Trappc6b, Glipr2, Atf7ip2, Tent4b, Elf5, Cadps, Nppb, Zc3h3, Mfng, Itgal, Rspry1, St7, Metrnl, Trip13, Aamp, Ppp1r3c, Fads6, Cyp2j6, Agpat4, Etv6, Prmt6, Fancb,
Cnpy2, Otulinl, Trmt2b, Tra2b, Golga2, Prrx1, Ebf1, Neil2, Btn1a1, Nedd4, Dcps, Eno4, Xpo7, Fem1c, P2rx2, Eras, Acmsd, Dnajb2, Cd74, Msl3l2, Atp6v1c2, Pidd1, Tacstd2, Gm10406, Il24,
Fam149b, Cald1, Dock4, Galnt14, Mindy1, Gjc2, Dusp3, Actrt3, Slc30a3, Tmem129, Slc52a3, P3h2, Rab9, Odaph, Mal2, Usb1, Nkx6-2, Use1, Marcks, Timm8b, Kazn, Cyp2d22, Cdk14, Cdc42ep5, Pygo2,
Aox1, Trmt61a, Inhca, Lrch3, Slc27a6, Pgr15l, Dynlt3, Sac3d1, Gm43552, Pkdcc, Lonrf1, Stk33, Insig2, Sack1b, Slc5a4a, Zranb3, Nelfcd, Sspo, Dap3, Mbtd1, Pdcd10, Aim2, Cd86, Nit1, Adcy5,
Smim35, Txnl1, Dhrs3, Ppp1r37, Zfp13, Stk25, Slc7a11, Gpr37l1, Agl, Pank1, Gins4, Exoc3l2, Pdgfb, Ercc6l2, Schip1, Ednrb, Phf10, Ngb, Zfp282, Tp63, Rnf34, Rhpn2, Alcam, Kat7, Josd2,
Syngr4, Acad9, Map2k7, Slc4a1ap, Cd99l2, Syde2, Rhob, Nde1, Rnd2, Tbcd, Rad54l2, Rpa3, Ceacam9, Mybbp1a, Aqp8, Atxn7, Itm2b, Terf2, Emid1, Cfap61, Fam174b, Pcdh7, Jag2, Polr1g, Faiml,
Chd6, Cdh15, Slc35b4, Mcf2l, Tax1bp3, Ech1, Igkv2-109, Calr3, Ociad1, Pam, Cngb3, Fahd2a, Il1r1, Mier1, Epdr1, Hspa4, Cep104, Acp2, Srpx, Setx, Mcm6, Cep295nl, Zfp518b, Mettl8, Cavin1,
Nmnat3, Exosc1, Samd13, Fxyd1, Wnt10b, Ppp2r1a, L2hgdh, Bbs4, Ccdc25, Emb, Xkr8, Btc, Chi3l1, Plcd1, Cetn3, Gnpat, Elmod3, Atg4a, Trim12c, Gm43517, Prpf39, Rcn2, Sgpp2, Ptcd2, Abhd17a,
Sap30bp, Slc41a2, Pms1, Cbll1, Gm8220, Asprv1, P2ry2, Trim30b, Ptf1a, Tex12, Ccdc127, Tenm2, Rdh8
